# myosin II binding

Organism: Canis lupus familiaris
Source: Gene Ontology annotations
Aspect: molecular function
Evidence codes: IBA biological aspect of ancestor; IEA electronic annotation

Binding to a class II myosin, any member of the class of 'conventional' double-headed myosins that includes muscle myosin.

Genes annotated directly (5):
- GCSAM (germinal center associated signaling and motility): enables, IEA
- LLGL1 (LLGL scribble cell polarity complex component 1): enables, IBA; IEA
- LLGL2 (LLGL scribble cell polarity complex component 2): enables, IBA; IEA
- STXBP5 (syntaxin binding protein 5): enables, IBA; IEA
- STXBP5L (syntaxin binding protein 5L): enables, IEA

Further genes annotated to more specific terms (1):
LIMCH1

Identifier: GO:0045159
Parent terms: is a myosin binding
Child terms with annotated genes: myosin II heavy chain binding (1)
